# RHO GTPases Activate ROCKs R-HSA-5627117

Organism: Homo sapiens
Source: Enrichr library Reactome 2022
Set type: genes taking part in a curated pathway
Resource: https://reactome.org/download-data

Genes (19):
- PPP1CB (protein phosphatase 1 catalytic subunit beta)
- LIMK2 (LIM domain kinase 2)
- RHOB (ras homolog family member B)
- PKN1 (protein kinase N1)
- RHOC (ras homolog family member C)
- PPP1R12A (protein phosphatase 1 regulatory subunit 12A)
- ROCK2 (Rho associated coiled-coil containing protein kinase 2)
- MYH14 (myosin heavy chain 14)
- LIMK1 (LIM domain kinase 1)
- MYH9 (myosin heavy chain 9)
- ROCK1 (Rho associated coiled-coil containing protein kinase 1)
- MYL12B (myosin light chain 12B)
- MYH10 (myosin heavy chain 10)
- MYL6 (myosin light chain 6)
- MYL9 (myosin light chain 9)
- MYH11 (myosin heavy chain 11)
- PPP1R12B (protein phosphatase 1 regulatory subunit 12B)
- RHOA (ras homolog family member A)
- VPS72 (vacuolar protein sorting 72 homolog)
